# actin-based cell projection

Organism: Homo sapiens
Source: Enrichr library Jensen COMPARTMENTS
Set type: proteins located in a subcellular compartment
Resource: http://compartments.jensenlab.org/

Genes (172):
TSPEAR, CIB2, KIF13B, ATP6V1B1, TRPV4, B4GALT1, MYO7B, ACTC1, CTSV, MPP1, GPM6A, TTYH1, ENPP7, FARP1, CDK5, INPPL1, RIPOR2, RAPGEF3, MYO3A, ANKS4B, PCDH15, ARF6, RUFY3, SLC4A7, MYO1A,
LY6G6D, STARD10, CDC42, NLGN1, ELMOD3, FMN2, FGF13, TEK, ACP3, FSCN2, OXTR, CNP, PALM, PPP1R9A, IGF2BP1, ACTA1, MYO1B, ENAH, ABI2, BAIAP2, ADGRV1, OSBPL3, ITGB1, ANTXR1, TWF1,
AQP5, CTNNB1, WHRN, VIL1, MYO7A, DNALI1, LCP1, TBC1D10A, MYO1G, KPTN, CDHR5, DCXR, VCAM1, APP, UTRN, TMC1, EPHA4, ANGPT1, EPHB1, CBLIF, EPS8, CD302, MYO15A, NHERF1, ITGAV,
MTM1, FAT1, DAG1, FOXA1, ITGA6, EXOC4, DEF6, CDHR2, ATP6V1A, TBC1D10C, ERMN, ESPN, TWF2, LHFPL5, TPRN, CDH23, TENM2, PDZK1, DYNC1H1, TIAM2, SPATA13, SHTN1, FMR1, IQGAP2, PROM2,
CLRN1, SYNE2, EZR, AKR1B1, CA9, GRXCR1, AP2A1, ITGA3, SLC27A4, ACTA2, FGD4, RDX, PODXL, ACTG2, SRCIN1, PAFAH1B1, PLEKHG6, GRXCR2, KITLG, CA2, NF2, SCARB1, ARL4C, CRB1, NFASC,
S100P, FZD3, HYAL2, MYO1C, DPEP1, MYO5A, CEACAM16, GAP43, LRRK2, RAPH1, DMD, ATP8B1, PDPN, PDGFA, MUC20, MYO10, UBE2K, VASP, ACTN2, DOCK4, AOC3, STRC, USH2A, ATP6V1E1, NGDN,
ITGB3, SLC10A2, CIB1, ADGRA2, MYO6, BBS2, LOXHD1, UBE2Q1, USH1C, ATP6V1B2, FSCN1, CLIC5, PROM1, ABI1, CLCA1, CXADR, CLIC4, IFT20, TMC2, MSN, HOMER2, FZD9
